# regulation of actin filament depolymerization

Organism: Canis lupus familiaris
Source: Gene Ontology annotations
Aspect: biological process
Evidence codes: IEA electronic annotation

Any process that modulates the frequency, rate or extent of the disassembly of actin filaments by the removal of actin monomers from a filament.

Genes annotated directly (2):
- WDR1 (WD repeat domain 1): involved in, IEA
- SH3BP1 (SH3 domain binding protein 1): involved in, IEA

Further genes annotated to more specific terms (36):
ACTN2, ADD1, ADD2, ADD3, AVIL, CAPG, CAPZA2, CAPZA3, CAPZB, CARMIL1, CFL2, CRACD, F2RL1, FLII, GSN, LIMA1, LMOD1, LMOD2, LMOD3, LOC612266, MTPN, PDXP, PLEK, PLEKHH2, SCIN,
SPTB, SPTBN1, SPTBN2, SVIL, TMOD1, TMOD3, TMOD4, TWF1, TWF2, VIL1, VILL

Identifier: GO:0030834
Synonyms: regulation of actin depolymerization
Parent terms: is a regulation of actin polymerization or depolymerization; is a regulation of protein depolymerization
Regulates: regulates actin filament depolymerization
Child terms with annotated genes: negative regulation of actin filament depolymerization (28); positive regulation of actin filament depolymerization (8); regulation of barbed-end actin filament capping (3)
